Gene list: GALNT3
Species: Homo sapiens
Database: Harmonizome dataset Pathway Commons Protein-Protein Interactions
Description: polypeptide N-acetylgalactosaminyltransferase 3. This gene encodes UDP-GalNAc transferase 3, a member of the GalNAc-transferases family. This family transfers an N-acetyl galactosamine to the hydroxyl group of a serine or threonine residue in the first step of O-linked oligosaccharide biosynthesis. Individual GalNAc-transferases have distinct activities and initiation of O-glycosylation is regulated by a repertoire of GalNAc-transferases. The protein encoded by this gene is highly homologous to other family members, however the enzymes have different substrate specificities. [provided by RefSeq, Jul 2008] (NCBI Entrez Gene Database, 2591)
Link: http://www.ncbi.nlm.nih.gov/gene/2591
Set type: interacting protein
Association: protein-protein associations from low-throughput or high-throughput protein-protein interaction data
Measurement: association by data aggregation

Genes (18):
MUC19, MUC4, MUC3B, MUC7, MUC16, MUC21, MUC5AC, MUC20, MUC3A, MUC15, MUC6, MUC1, MUC17, MUC13, MUC2, MUCL1, MUC12, MUC5B
